# HOXA3 (homeobox A3)

Organism: Homo sapiens
Source: ChEA3 tissue library, breast
Content: genes co-expressed with the factor in samples of this tissue

Co-expressed genes (300):
MTND2P19, RP11-564C4.4, RP13-60P5.2, RP13-238N7.2, DEFB129, MTCO1P44, RP11-414H17.2, GAPDHP56, AC138517.5, CTB-162E12.1, RP11-325K19.6, COX6CP5, RP11-281B1.2, RARRES2P6, BCRP6, HSPD1P15, SRSF9P1, RP11-666A20.3, AP000593.6, UBALD2, KCTD15, RAX, RP11-111E14.2, MTND1P27, RPL7AP69,
VN1R11P, RP11-565H13.3, RP3-435K13.1, RP11-108N13.1, RPA2P1, OR5B21, IGKV3-25, SGO1P2, ALG3P1, RP3-445O10.1, IGKV2-26, POM121L12, CTB-78O21.1, ZNF852, OR4A48P, SALL4P7, BUD31P2, PRAMEF2, DUSP29, PGBD4P4, CTD-2319I12.3, RP11-432N13.2, SIX6, DEFB125, RP11-241M13.2,
MAS1LP2, DBIP1, RP1-232L24.1, RP11-40B20.1, RP11-641C17.3, RP11-638L3.2, NECAP1P1, AC007041.2, PSMD7P1, MORF4L1P5, NDUFS6P1, OCM, RP11-1021O19.2, RP11-163O19.3, COX6CP1, IFNA22P, OR52X1P, AL121657.4, RP11-511B7.1, MED28P4, RP11-175P19.2, GUSBP10, RP11-688H10.1, PLA2G3, RP11-313I2.13,
RP11-646J21.7, OR8G7P, AC245015.1, OR1N1, C6orf118, RPL21P103, RPS3AP30, A4GNT, MTCO3P42, RPL32P33, FAM86MP, RP11-768G7.1, KLF1, SETP22, RP11-212J19.1, RP11-57B24.2, KRTAP1-1, API5P2, RP4-791K14.2, GUSBP6, RPS26P5, SAMM50P1, MIOX, IGKV2D-26, RPL29P22,
OR7E26P, ATG4AP1, RP1-76C18.1, RP11-497J7.2, IGKV3D-25, TIMD4, KYNUP3, PGAM1P13, ZNF705A, NELL1, HNRNPA3P3, LINC02914, OOSP1P1, SNRPGP14, KRT25, AC104306.4, OR8H1, ADAM7, VPS35L, RPL22P18, KRT18P46, SEPHS1P4, SPATA31D3, RP11-19H6.1, MRPS5P4,
LCMT1, AC007386.3, PBOV1, LRRC71, ERN1, PSMA6P4, AC013474.4, TEDDM1, MYCLP1, RP11-665C16.1, AKAIN1, RP11-404F10.6, RP11-386B13.1, REXO1L5P, RP11-310A13.2, FAM86B1, AC017079.3, CTC-448F2.6, UBBP2, RP11-8P13.1, PRAMEF1, TRBV6-6, DNAJA4, FAM201B, SPACA5B,
MC2R, RP11-215D10.1, PPP1R3A, SIGLEC21P, RP11-1148O4.1, RP4-654C18.1, GS1-259H13.7, NDUFAF4P3, IPO8P1, PRTG, LCE1C, CFAP100, AC090453.1, RP11-42O15.2, ELOCP19, TRAV21, KCNJ5-AS1, PRAMEF14, CELA3A, UBA7, RP11-641C17.1, AC133644.3, PDE4DIPP1, AC007875.2, TRIM42,
CYP4F35P, LINC03042, ADAM20P2, B4GALT7, TUSC2, CTD-2262B20.1, DRG1, RP11-157D18.2, OR4A47, THAP12P6, TINAG, UGT2B25P, REC114, OR2V1, MARK3P1, RP11-274B18.3, TBC1D10A, RP11-459D22.1, THNSL1, OR52M2P, RP1-249H1.3, TEKT3, RP11-122C5.2, CHRNA2, IGLL1,
CFAP20DC, OR4C4P, CTXN2, BMP15, SLC25A52, ZNF622, KRT8P40, SPANXN2, RP11-313I2.5, RPL34P26, NDUFB4P6, SLC25A1P4, KCNH7, NUBPL, RP11-793H13.12, ZNF165, RP11-145E5.5, RP11-432M8.8, TRIM77, RP11-514O12.4, CHMP1B, KCNA3, RP11-603B24.6, CTD-2647E9.1, DCTN2,
DAND5, AC004066.2, OR8S1, TIMM44, RP11-613M10.9, GRID2IP, SAP18, OR4A9P, BEND7, TRGV1, RPL30P4, RPL37P6, AC005300.5, AC109631.1, POU1F1, RP11-261B23.2, IGLL3P, RP11-522B15.6, RP11-511H9.3, BRI3BPP1, OLAH, OR51H1, NIFK, STK32A, PSAT1P2,
RP11-420K14.6, ASB1, RP11-1396O13.13, RP11-241F15.5, CNBD2, SPACA5, STX1B, AC098826.4, AC118758.1, TSPYL3, RP4-581F12.1, SLC14A2, OR4F17, EIF5AP2, RP6-127F18.2, GPR65, KYNUP1, RP11-133K1.1, CDX4, OR4N1P, RP1-217P22.2, LETM1, ZG16, AP3M1, FHAD1,
EPHX3, TPI1P1, EIF4BP9, CDK8, ICOS, TMEM150B, SLC19A4P, MINDY2, SH2D3A, RP11-493L12.6, ST8SIA5, RP11-54C4.2, KANSL1L, PGF, TMIGD2, GTF2H2C, OSTCP5, PPP1R36, GAS2L2, GABRA5, PTPRO, TTLL10, LAMB4, RP11-1223D19.1, RP11-262H14.5
